Organism: Homo sapiens
Source: Probes & Drugs

Targets (4):
- SCN9A (sodium voltage-gated channel alpha subunit 9): biochemical pActivity 7.52; cellular pActivity 7.52
- CYP2C9 (cytochrome P450 family 2 subfamily C member 9): biochemical pActivity 6.69
- SCN5A (sodium voltage-gated channel alpha subunit 5): biochemical pActivity 4.6; cellular pActivity 4.6
- CYP3A4 (cytochrome P450 family 3 subfamily A member 4): biochemical pActivity 6.4

Compound: PD191334
